Organism: Mus musculus
Source: miEAA, GO Annotations indirect mature

microRNAs (15):
mmu-miR-138-5p, mmu-miR-706, mmu-miR-340-5p, mmu-miR-709, mmu-miR-224-5p, mmu-miR-344f-5p, mmu-miR-124-3p, mmu-miR-125b-2-3p, mmu-miR-539-5p, mmu-miR-504-5p, mmu-miR-150-5p, mmu-miR-455-3p, mmu-miR-327, mmu-miR-106b-5p, mmu-miR-3971

microRNA set: rhythmic behavior (GO:0007622)
